Organism: Schizosaccharomyces pombe
Source: PomBase single-locus phenotype annotations

Genes whose perturbation gives this phenotype (15):
- mpr1 (histidine-containing response regulator phosphotransferase Mpr1): mpr1delta (deletion, microscopy) PMID:21849474
- stt4 (1-phosphatidylinositol 4-kinase Stt4): stt4+ (wild_type, Ectopic, microscopy) PMID:39540318
- ras1 (GTPase Ras1): ras1delta (deletion, microscopy) PMID:21849474
- its3 (1-phosphatidylinositol-4-phosphate 5-kinase): its3+ (wild_type, Ectopic, microscopy) PMID:39540318
- scd2 (Cdc42 GTPase complex scaffold subunit Scd2): scd2delta (deletion, microscopy) PMID:21849474
- asp1 (inositol hexakisphosphate kinase/inositol pyrophosphate synthase): asp1delta (deletion, microscopy) PMID:21849474
- ral2 (Ras1-Scd pathway protein Ral2): ral2delta (deletion, microscopy) PMID:21849474
- arf6 (ADP-ribosylation factor-like protein Arf6): arf6delta (deletion, microscopy) PMID:34958661
- myo52 (myosin type V): myo52delta (deletion, microscopy) PMID:21849474
- scd1 (RhoGEF Scd1): scd1delta (deletion, microscopy) PMID:21849474
- efc25 (Ras guanine nucleotide exchange factor efc25): efc25delta (deletion, microscopy) PMID:21849474
- asl1 (O-glucosyl hydrolase Asl1): asl1delta (deletion, microscopy) PMID:21849474
- rga4 (Rho-type GTPase-activating protein Rga4): rga4delta (deletion, microscopy) PMID:21849474; rga4delta (deletion, microscopy) PMID:30639107
- pik1 (1-phosphatidylinositol 4-kinase Pik1): pik1+ (wild_type, Ectopic, microscopy) PMID:39540318
- cpp1 (protein farnesyltransferase beta subunit Cpp1): cpp1delta (deletion, microscopy) PMID:21849474

Further genes annotated to more specific terms (77):
cdc42, tif308, myo1, ptc4, wat1, trm8, rpl901, alg3, cys11, cts2, sts5, skb1, end4, lcf2, rga6, spo20, uge1, lac1, rpn10, fim1, efr3, gas1, mbx1, ipk1, gpa2,
alg5, erd1, cps3, dip1, pck2, spc2, vps32, fnx1, alg6, mga2, ppk26, SPOM_SPBC19C2.10, ekc1, rad24, pek1, rho1, sft1, hsr1, pht1, pos1, emr1, pmr1, wsp1, sft2, gsk3,
mso1, myo2, pps1, aah3, alo1, ppr10, are2, erp2, rdi1, for3, gto1, omh6, pmp1, SPOM_SPCC18.17C, gmh5, pub1, rga8, pkd2, sdo1, pmk1, sti1, ypa2, gdt1, par1, vps45,
med6, rct1

Phenotype: viable vegetative cell with increased cell diameter
A cell morphology phenotype observed in the vegetative growth phase of the life cycle in which a cell is viable and has a diameter greater than normal. Cell volume may or may not be increased.
Identifier: FYPO:0006616
Synonyms: viable cell with increased cell diameter during vegetative growth; viable vegetative cell with increased cell thickness; viable vegetative cell with increased cell width
Parent terms: is a viable cell; is a abnormal vegetative cell shape; is a increased cell diameter
Child terms with annotated genes: viable stubby vegetative cell (85); viable elongated vegetative cell with increased cell diameter (11)
